regulation of carbohydrate catabolic process
Macaca mulatta, Gene Ontology annotations

Any process that modulates the frequency, rate, or extent of the chemical reactions and pathways resulting in the breakdown of carbohydrates.

Identifier: GO:0043470
Parent terms: is a regulation of carbohydrate metabolic process; is a regulation of catabolic process
Regulates: regulates carbohydrate catabolic process
Child terms with annotated genes: regulation of glycogen catabolic process (3); regulation of glycolytic process (35); regulation of pentose-phosphate shunt (5)
Aspect: biological process
Evidence codes: IEA electronic annotation

Genes annotated directly (1):
- SCARB2 (scavenger receptor class B member 2): involved in, IEA

Further genes annotated to more specific terms (41):
ACTN3, TRIM63, ALDOB, PRKAG2, SRC, FLCN, PFKFB3, INSR, JMJD8, PRKAG1, C12orf5, IGF1, PRXL2C, PRKACA, PFKFB4, TIGAR, PPP1R3B, MLXIPL, P2RX7, PFKFB2, APP, PSEN1, PHKA1, HIF1A, CBFA2T3,
SLC2A6, CCND2, PPARA, TP53, PRKAG3, NCOR1, OGT, PFKFB1, FBP1, INS, EP300, HDAC4, EIF6, ZBTB7A, ARL2, SIRT6
